Organism: Rattus norvegicus
Source: Gene Ontology annotations
Aspect: biological process
Evidence codes: ISO sequence orthology; ISS sequence or structural similarity

Genes annotated directly (1):
- Nr5a2 (nuclear receptor subfamily 5, group A, member 2): involved in, ISS; ISO

GO term: zygotic genome activation
A process that contributes to the onset of de novo transcription from the zygotic genome as part of the maternal-to-zygote transition in gene expression. The zygote overcomes the silencing that has been established. The cause of this silencing could be due to several factors: chromatin modifications leading to repression, or lack of adequate transcription machinery.
Identifier: GO:0141064
Parent terms: is a positive regulation of gene expression; part of maternal-to-zygotic transition of gene expression
